# IL23-mediated signaling events

Organism: Homo sapiens
Source: Harmonizome dataset PID Pathways
Set type: pathway
Association: protein-pathway associations from curated pathways
Measurement: association by literature curation

Genes (37):
ITGA3, RELA, IL1B, IL17F, JAK2, STAT1, IL17A, PIK3CA, IL23R, CD3E, IL18, NFKB1, IL24, IL6, IL2, NOS2, TNF, TYK2, CXCL9, IL12RB1, IL19, CD4, IFNG, STAT5A, CXCL1,
IL12B, STAT3, NFKBIA, PIK3R1, IL18R1, STAT4, SOCS3, CCL2, MPO, IL23A, ALOX12B, IL18RAP

Link: http://public.ndexbio.org/#/network/b71d0ffd-6193-11e5-8ac5-06603eb7f303
